GO term: gamma-glutamyl carboxylase activity
Species: Macaca mulatta
Database: Gene Ontology annotations
Description: Catalysis of the reaction: peptidyl-glutamate + reduced vitamin K + CO2 + O2 = peptidyl-gamma-carboxyglutamate + vitamin K epoxide.
Identifier: GO:0008488
Parent terms: is a carboxy-lyase activity
Aspect: molecular function
Evidence codes: IBA biological aspect of ancestor; IEA electronic annotation

Genes annotated directly (1):
- GGCX (gamma-glutamyl carboxylase): enables, IBA; IEA
